Gene list: PMC9288051-13046 2022 2428 MOESM5 ESM.xlsx-Super Enhancers In T-ALL3-CLOSEST GENE PAX5
Species: Homo sapiens
Database: Enrichr library Rummagene transcription factors
Study: PMC9288051
Set type: gene sets mined from supplementary tables of open-access papers
Resource: https://rummagene.com/

Genes (482):
CCND3, RASA3, LCK, MICAL2, BCR, ZNF217, UBE2J1, PBXIP1, SMG6, TNK2, MX2, B3GNT2, SLC19A1, LIMS1, OSBPL3, DNMT3A, SOCS1, BPTF, PRPF18, SPATA13, TNRC18, GATAD2A, PRKCB, BCL11B, UCK2,
MX1, MAN1A1, FYN, GFI1, SST, VANGL1, ADA, PLD1, ACKR3, TASP1, FHDC1, CHSY1, IRF2BP2, ECE1, PLIN2, TRANK1, LGMN, DUSP1, RAB27A, GPR18, GATA3, CD248, WIPF1, ST3GAL4, RUNX2,
SNRK, MTSS2, ICA1, PLCB1, FBXO48, ITGB1, COMT, ESYT2, ITM2B, PTTG1IP, PBX3, RCSD1, ANP32A, TEC, IGLL5, RARA, MYH9, AZIN1, IFITM3, CROCC, MOB1B, ATG16L2, APOLD1, BCL9L, SLC4A8,
SH3BP5, ICAM2, NRF1, FKBP5, IGLL1, CSGALNACT2, SMAD7, CCRL2, SLC37A1, CCNY, PHB1, PSMA6, RNF44, LIMD1, PIK3IP1, MLXIP, ZFP36L2, SMAP2, MAP1LC3B, TTLL12, NREP, BCL6, PIP4K2A, ARHGDIB, CRYGS,
MCFD2, CD82, SUCNR1, PDE4A, IL2RA, TEX44, CTDSP1, OSM, TK2, ANP32B, PAM, MXRA7, RAPGEF1, CYTIP, MACF1, SOX4, PTPN7, AKNA, TBC1D14, GNAQ, AFF1, TNFAIP2, RIN3, RREB1, SPTBN1,
ARHGEF3, FXYD2, ZBTB16, SLA, DTX1, PRSS3, FGR, ETV5, TP53INP1, NFE2, TKT, PDGFRB, LITAF, CDK6, MBD6, ATF7IP, MIDN, APOL3, CMTM7, CEP295NL, CD3E, GLRX, DDX17, WT1, NEK7,
PVRIG, MTIF3, MBP, LRRFIP1, UBASH3B, CCR9, IBA57, KCNK5, PRKCE, PHF20, CD38, DDIT4, LFNG, ARID5A, MKNK2, ETV6, CD7, PANK4, TXN2, ZFP36L1, KDM2B, EMP3, HASPIN, MBOAT1, KLF12,
PRRC2B, TNFSF10, UBE2D3, PRIMPOL, CCIN, UTRN, SLC19A2, SAXO6, CD84, BICD2, LRIG1, HIVEP3, IFITM2, HNRNPF, AKT1S1, ATXN2L, RIPOR2, TGFBR2, ARID1A, FOXP1, SLC8A1, INTS1, JARID2, LDLRAD4, CXCR4,
ILRUN, PAFAH2, RAB3D, ACTN1, TMEM52B, FAM117A, GPR183, SREBF1, ELOVL5, LAT2, UNK, DUSP10, VANGL2, RAP1B, TOP2B, TGIF1, DYRK1A, TAB2, APOL2, PRSS3P2, HMBOX1, SETD5, CD99, RFX8, APOL1,
CHST11, XYLT1, NEK10, PIM1, IQSEC1, NEIL3, TCTN1, HSH2D, EVI2B, INSIG1, RAI1, PRKCH, HSPA8, LARP1, RANBP2, C2CD2, ARHGAP25, MGAT5, EDEM1, PLEK, MDFIC, ATP2C1, PI4KA, ARHGEF17, MZB1,
MAP4K4, ORAI2, STK17B, ERGIC1, APOL4, UBE2R2, STIM2, ANKRD13D, RALGDS, PGBD5, BLK, PRSS2, PRSS1, SEMA4D, INPP5A, CCDC138, RUNX3, RAP1BL, MNT, SEC14L1, SLC25A25, BRD4, PTMA, CRADD, UXS1,
PNRC1, HIRA, TAGLN2, CYTH1, LAT, NFX1, CLEC2L, CPT1A, GPR3, TPM4, ZNF609, TMEM131L, LDHD, DUSP2, CELF2, TRIM8, GAS7, FGFR1OP2, KDM6B, ZNF750, GRAMD4, TMSB4X, RAB18, VPS37B, SPACA9,
SH2B3, PAN3, EPS8L3, TBC1D2B, PLXND1, CXXC5, CCDC88C, CD34, ETS1, IGF2BP2, TOX, SLC45A4, GNB1L, FAM107B, ITGA4, MAPKAPK3, HIVEP1, ATP2B4, ADGRE5, GALNT2, P2RX1, ZBTB7A, GPCPD1, GPR68, RAC2,
SLC25A15, STAT5B, SUSD6, CCL1, CYRIA, ST3GAL1, MSI2, KLF6, DPP4, IQGAP2, CD3D, FBRSL1, MACROH2A1, INPP5D, LRCH1, STAT5A, BANP, ACTN4, LNPEP, TBCC, SERTAD2, NCOR2, ELF1, PGPEP1L, INPP4A,
RHOH, FNBP1, ANGPT1, NFATC1, KDM8, ARHGEF7, HIVEP2, FNDC3B, ZMYND8, TAPT1, SIK3, EGFL7, ABHD17B, CDKAL1, MEF2D, FMNL1, OAZ2, FOXO3, ABCA4, ADGRE2, FAM78A, KRAS, OXNAD1, PTP4A2, IER2,
EEPD1, CASP8, ERG, SF3B1, NMUR1, ARHGEF2, BCL11A, MAP1LC3B2, CMTM8, SPEN, CRTC3, AMZ1, CD47, CDC42SE2, SASH3, B4GALT6, ARAP1, SSH2, PPIF, RTN4, SRSF5, ERAP1, EVL, IKZF1, SKAP1,
SLC38A1, GPR65, ZNF438, ARID2, HK2, RAB11FIP1, ADCYAP1, SERINC5, SMARCA2, SLC6A6, CBFA2T3, TMPRSS3, XBP1, PRKCQ, PALM2AKAP2, PIEZO1, MED15, PRAM1, DRC7, BMF, LAPTM5, OAZ1, NINJ2, TNFAIP8, GSE1,
PRX, CAPG, CHST13, DIDO1, TNRC6B, MORN3, CIB4, CIC, BCL3, HDAC7, SPRY1, PIK3C2B, LASP1, PREX1, CUX1, TRAPPC3, ZC3H4, TMEM156, MGLL, HCST, ZMIZ1, TNNT3, PHF12, PRDM1, ADAM8,
BTBD19, ZDHHC19, TNFRSF1A, ZC3HAV1, MCTP2, ARHGAP15, LEPROTL1, LCP2, ARPP21, ANGPT2, PRDM2, GPR17, CNST, APBB1IP, FURIN, IRF1, RNLS, CAPZB, KLF13, CTCF, HRH2, ANP32CP, TCF7, SMAD6, STAM,
PER1, PDZRN3, CDC42BPG, DAD1, UBALD2, ARID4B, BCL2
